Organism: Mus musculus
Source: Rat Genome Database disease ontology annotations
Evidence codes: IEP expression pattern; ISO sequence orthology

Genes annotated directly (38):
- Ace (angiotensin I converting enzyme): ISO PMID:22342460 | treatment, ISO PMID:20630208
- Adm (adrenomedullin): ISO PMID:15284680
- Adrb1 (adrenergic receptor, beta 1): ISO PMID:15592645; ISO PMID:17278011
- Agtr1a (angiotensin II receptor, type 1a): ISO PMID:16796846; ISO PMID:21326341; ISO PMID:9644212
- Agtr1b (angiotensin II receptor, type 1b): treatment, ISO PMID:9644212
- Agtr2 (angiotensin II receptor, type 2): ISO PMID:18158356; ISO PMID:21189405
- Avpr1a (arginine vasopressin receptor 1A): ISO PMID:15613739
- Camk2d (calcium/calmodulin-dependent protein kinase II, delta): treatment, ISO PMID:26619200
- Ccnd2 (cyclin D2): ISO PMID:26300251
- Cma1 (chymase 1, mast cell): ISO PMID:15869764
- Cxcl10 (C-X-C motif chemokine ligand 10): ISO PMID:17062848
- Cxcr3 (C-X-C motif chemokine receptor 3): ISO PMID:17062848
- Dyrk1a (dual-specificity tyrosine phosphorylation regulated kinase 1a): treatment, ISO PMID:26619200
- Eif4g2 (eukaryotic translation initiation factor 4, gamma 2): ISO PMID:12708758
- Fn1 (fibronectin 1): ISO PMID:17324142
- G6pdx (glucose-6-phosphate dehydrogenase X-linked): treatment, ISO PMID:22684021
- Gja1 (gap junction protein, alpha 1): ISO PMID:11422751
- Gja5 (gap junction protein, alpha 5): ISO PMID:11422751
- Havcr1 (hepatitis A virus cellular receptor 1): ISO PMID:22923545
- Hdac8 (histone deacetylase 8): treatment, ISO PMID:27673327
- Kcna1 (potassium voltage-gated channel, shaker-related subfamily, member 1): ISO from ClinVar
- Lama2 (laminin, alpha 2): ISO PMID:10773239
- Lcn2 (lipocalin 2): ISO PMID:22923545
- Mpo (myeloperoxidase): ISO PMID:19549002
- Nos1 (nitric oxide synthase 1, neuronal): ISO PMID:16788145
- Nos3 (nitric oxide synthase 3, endothelial cell): ISO from CTD PMID:18641695
- Pcnt (pericentrin (kendrin)): ISO from ClinVar
- Pdgfa (platelet derived growth factor, alpha): ISO PMID:17439406
- Pkd1 (polycystin 1, transient receptor potential channel interacting): ISO from ClinVar PMID:25741868
- Prl (prolactin): ISO PMID:17316702
- Ptger3 (prostaglandin E receptor 3 (subtype EP3)): ISO PMID:16788145
- Ptgs1 (prostaglandin-endoperoxide synthase 1): ISO PMID:17766473
- Rela (Rela proto-oncogene, NFKB subunit): ISO PMID:18032469
- Ren1 (renin 1 structural): IEP PMID:22378822; ISO PMID:2240003
- Slc9a1 (solute carrier family 9 (sodium/hydrogen exchanger), member 1): treatment, ISO PMID:12218313
- Slc9a3 (solute carrier family 9 (sodium/hydrogen exchanger), member 3): treatment, ISO PMID:12218313
- Spp1 (secreted phosphoprotein 1): ISO PMID:12620700
- Srsf1 (serine and arginine-rich splicing factor 1): treatment, ISO PMID:26619200

Disease: renovascular hypertension
Hypertension due to RENAL ARTERY OBSTRUCTION or compression.
Identifier: DOID:1591
Synonyms: Goldblatt Hypertension; Goldblatt Syndrome; renal vascular hypertension
Parent terms: is a renal hypertension
